Phenotype: lens fiber cell fate commitment
Species: Danio rerio
Database: ZFIN single-gene phenotypes, by affected structure or process
Description: The process in which the developmental fate of a cell becomes restricted such that it will develop into a lens fiber cell. A lens fiber cell is any of the elongated, tightly packed cells that make up the bulk of the mature lens in a camera-type eye.
Identifier: GO:0070308
Synonyms: lens fibre cell fate commitment
Parent terms: is a cell fate commitment; part of lens fiber cell differentiation
Aspect: biological process

Genes whose perturbation gives this phenotype (1):
- foxe3 (forkhead box E3): (disrupted) WT + MO1-foxe3 ZDB-PUB-060921-4
